Organism: Xenopus tropicalis
Source: Alliance of Genome Resources disease annotations
Evidence codes: IEA electronic annotation

Associated genes (1):
- coa3 (cytochrome c oxidase assembly factor 3): implicated via orthology, IEA based on COA3 (Hsa), Ccdc56 (Dme)

Disease: mitochondrial complex IV deficiency nuclear type 14
A COX deficiency, benign infantile mitochondrial myopathy that has material basis in compound heterozygous mutation in the COA3 gene on chromosome 17q21.2.
Identifier: DOID:0070499
Synonyms: COA3-RELATED CONDITION; MC4DN14
Parent terms: is a autosomal recessive disease; is a COX deficiency, benign infantile mitochondrial myopathy
